# calcium ion transport

Organism: Saccharomyces cerevisiae S288C
Source: Gene Ontology annotations
Aspect: biological process
Evidence codes: IDA direct assay; IEA electronic annotation; IMP mutant phenotype

The directed movement of calcium (Ca) ions into, out of or within a cell, or between cells, by means of some agent such as a transporter or pore.

Genes annotated directly (7):
- ECM7 (Ecm7p): involved in, IMP PMID:21252230
- VCX1 (Vcx1p): involved in, IDA PMID:8628289; IMP PMID:8628289; IEA
- PMR1 (Ca(2+)/Mn(2+)-transporting P-type ATPase PMR1): involved in, IDA PMID:10545175; IMP PMID:10545175; IEA
- MID1 (Mid1p): involved in, IDA PMID:10958666
- GDT1 (putative ribosome biosynthesis protein GDT1): involved in, IEA
- CCH1 (calcium channel protein CCH1): involved in, IDA PMID:10958666; IMP PMID:9343395
- PMC1 (calcium-transporting ATPase PMC1): involved in, IMP PMID:15280017; IMP PMID:7507493

Further genes annotated to more specific terms (4):
BXI1, CSG2, VNX1, YVC1

Identifier: GO:0006816
Synonyms: calcium transport
Parent terms: is a metal ion transport
Child terms with annotated genes: Golgi calcium ion transport (1); calcium ion import (3); calcium ion transmembrane transport (10); calcium ion import into cytosol (3)
